Set: nfkb
Organism: Homo sapiens
Source: Harmonizome dataset GeneRIF Biological Term Annotations
Set type: biological term
Association: gene-biological term associations from literature-supported statements describing functions of genes
Measurement: association by literature curation

Genes (148):
- ABCB1 (ATP binding cassette subfamily B member 1)
- ACE (angiotensin I converting enzyme)
- ADIPOQ (adiponectin, C1Q and collagen domain containing)
- ADIPOR1 (adiponectin receptor 1)
- AGER (advanced glycosylation end-product specific receptor)
- AKT1 (AKT serine/threonine kinase 1)
- AR (androgen receptor)
- ARNT (aryl hydrocarbon receptor nuclear translocator)
- ATF1 (activating transcription factor 1)
- BCL10 (BCL10 immune signaling adaptor)
- BCL2 (BCL2 apoptosis regulator)
- BCL2L1 (BCL2 like 1)
- BCL3 (BCL3 transcription coactivator)
- BDKRB1 (bradykinin receptor B1)
- BDKRB2 (bradykinin receptor B2)
- C5AR1 (complement C5a receptor 1)
- CARD14 (caspase recruitment domain family member 14)
- CASP2 (caspase 2)
- CCL2 (C-C motif chemokine ligand 2)
- CCL22 (C-C motif chemokine ligand 22)
- CD40 (CD40 molecule)
- CD40LG (CD40 ligand)
- CHUK (component of inhibitor of nuclear factor kappa B kinase complex)
- CREB1 (cAMP responsive element binding protein 1)
- CSF2 (colony stimulating factor 2)
- CX3CL1 (C-X3-C motif chemokine ligand 1)
- CX3CR1 (C-X3-C motif chemokine receptor 1)
- CXCL10 (C-X-C motif chemokine ligand 10)
- CXCL8 (C-X-C motif chemokine ligand 8)
- CYBA (cytochrome b-245 alpha chain)
- DDAH2 (DDAH family member 2, ADMA-independent)
- EGFR (epidermal growth factor receptor)
- EIF2AK2 (eukaryotic translation initiation factor 2 alpha kinase 2)
- ERG (ETS transcription factor ERG)
- FAS (Fas cell surface death receptor)
- FASLG (Fas ligand)
- FBXO7 (F-box protein 7)
- FBXW7 (F-box and WD repeat domain containing 7)
- FNDC5 (fibronectin type III domain containing 5)
- GLO1 (glyoxalase I)
- GNAI1 (G protein subunit alpha i1)
- GUCY1A1 (guanylate cyclase 1 soluble subunit alpha 1)
- HEXIM1 (HEXIM P-TEFb complex subunit 1)
- HMGB1 (high mobility group box 1)
- HNRNPK (heterogeneous nuclear ribonucleoprotein K)
- HSPA4 (heat shock protein family A (Hsp70) member 4)
- HSPB2 (heat shock protein family B (small) member 2)
- ICAM1 (intercellular adhesion molecule 1)
- IFRD1 (interferon related developmental regulator 1)
- IGF1 (insulin like growth factor 1)
- IKBKB (inhibitor of nuclear factor kappa B kinase subunit beta)
- IKBKE (inhibitor of nuclear factor kappa B kinase subunit epsilon)
- IL10 (interleukin 10)
- IL15 (interleukin 15)
- IL18 (interleukin 18)
- IL1A (interleukin 1 alpha)
- IL1B (interleukin 1 beta)
- IL1RN (interleukin 1 receptor antagonist)
- IL4 (interleukin 4)
- IL5 (interleukin 5)
- IL6 (interleukin 6)
- IRAK3 (interleukin 1 receptor associated kinase 3)
- IRF1 (interferon regulatory factor 1)
- JUN (Jun proto-oncogene, AP-1 transcription factor subunit)
- KAT8 (lysine acetyltransferase 8)
- KIT (KIT proto-oncogene, receptor tyrosine kinase)
- KLF5 (KLF transcription factor 5)
- MAP3K8 (mitogen-activated protein kinase kinase kinase 8)
- MAPK14 (mitogen-activated protein kinase 14)
- MIF (macrophage migration inhibitory factor)
- MIR146A (microRNA 146a)
- MIR200C (microRNA 200c)
- MIR21 (microRNA 21)
- MIR424 (microRNA 424)
- MIR503 (microRNA 503)
- MMP2 (matrix metallopeptidase 2)
- MMP3 (matrix metallopeptidase 3)
- MMP9 (matrix metallopeptidase 9)
- MRC1 (mannose receptor C-type 1)
- MUC2 (mucin 2, oligomeric mucus/gel-forming)
- MUL1 (mitochondrial E3 ubiquitin protein ligase 1)
- MYC (MYC proto-oncogene, bHLH transcription factor)
- MYD88 (MYD88 innate immune signal transduction adaptor)
- NBN (nibrin)
- NEWENTRY
- NFATC2 (nuclear factor of activated T cells 2)
- NFE2L2 (NFE2 like bZIP transcription factor 2)
- NFKB1 (nuclear factor kappa B subunit 1)
- NFKB2 (nuclear factor kappa B subunit 2)
- NFKBIA (NFKB inhibitor alpha)
- NFKBIB (NFKB inhibitor beta)
- NLRP3 (NLR family pyrin domain containing 3)
- NOLC1 (nucleolar and coiled-body phosphoprotein 1)
- NOS2 (nitric oxide synthase 2)
- NR1D1 (nuclear receptor subfamily 1 group D member 1)
- NR1H3 (nuclear receptor subfamily 1 group H member 3)
- NR1I2 (nuclear receptor subfamily 1 group I member 2)
- NR3C1 (nuclear receptor subfamily 3 group C member 1)
- OLR1 (oxidized low density lipoprotein receptor 1)
- PIK3CA (phosphatidylinositol-4,5-bisphosphate 3-kinase catalytic subunit alpha)
- PPARG (peroxisome proliferator activated receptor gamma)
- PRKCZ (protein kinase C zeta)
- PRKG1 (protein kinase cGMP-dependent 1)
- PROC (protein C, inactivator of coagulation factors Va and VIIIa)
- PTBP2 (polypyrimidine tract binding protein 2)
- PTGS2 (prostaglandin-endoperoxide synthase 2)
- RAP1GDS1 (Rap1 GTPase-GDP dissociation stimulator 1)
- RAPGEF3 (Rap guanine nucleotide exchange factor 3)
- RAPGEF4 (Rap guanine nucleotide exchange factor 4)
- REL (REL proto-oncogene, NF-kB subunit)
- RELA (RELA proto-oncogene, NF-kB subunit)
- RETN (resistin)
- RIPK2 (receptor interacting serine/threonine kinase 2)
- RNF216 (ring finger protein 216)
- S100A4 (S100 calcium binding protein A4)
- SELE (selectin E)
- SELP (selectin P)
- SIRT1 (sirtuin 1)
- SIRT6 (sirtuin 6)
- SLC15A4 (solute carrier family 15 member 4)
- SLC9A1 (solute carrier family 9 member A1)
- SOD1 (superoxide dismutase 1)
- SOD2 (superoxide dismutase 2)
- SP1 (Sp1 transcription factor)
- STAT3 (signal transducer and activator of transcription 3)
- STAT6 (signal transducer and activator of transcription 6)
- TAF9 (TATA-box binding protein associated factor 9)
- TBK1 (TANK binding kinase 1)
- TBL1Y (transducin beta like 1 Y-linked)
- THBD (thrombomodulin)
- TLN1 (talin 1)
- TLR2 (toll like receptor 2)
- TLR4 (toll like receptor 4)
- TLR8 (toll like receptor 8)
- TNF (tumor necrosis factor)
- TNFAIP3 (TNF alpha induced protein 3)
- TNFRSF11A (TNF receptor superfamily member 11a)
- TNFRSF1A (TNF receptor superfamily member 1A)
- TNFSF10 (TNF superfamily member 10)
- TNFSF13B (TNF superfamily member 13b)
- TP53 (tumor protein p53)
- TPPP (tubulin polymerization promoting protein)
- TRPC6 (transient receptor potential cation channel subfamily C member 6)
- VCAM1 (vascular cell adhesion molecule 1)
- VEGFA (vascular endothelial growth factor A)
- XBP1 (X-box binding protein 1)
- XDH (xanthine dehydrogenase)
- XIAP (X-linked inhibitor of apoptosis)
